Organism: Drosophila melanogaster
Source: Alliance of Genome Resources curated wild-type expression

Genes expressed here (1):
- htl (heartless): (pupal stage, in situ reporter) PMID:25958090

Structure: larval migrating sheath cell of ovary
Larval sheath cell that migrates between the larval terminal filament cell stacks.
Identifier: FBbt:00048541
Synonyms: SHm
Parent terms: is a larval sheath cell of ovary
